# monoatomic ion transport

Organism: Saccharomyces cerevisiae S288C
Source: Gene Ontology annotations
Aspect: biological process
Evidence codes: IDA direct assay; IEA electronic annotation

The directed movement of a monoatomic ion into, out of or within a cell, or between cells, by means of some agent such as a transporter or pore. Monatomic ions (also called simple ions) are ions consisting of exactly one atom.

Genes annotated directly (1):
- POR1 (porin POR1): involved in, IDA PMID:9593723

Genes annotated directly: involved in, IEA (8):
- VHC1 (Vhc1p)
- ZRC1 (Zn(2+) transporter ZRC1)
- GMC1 (putative oxidoreductase)
- FET3 (ferroxidase FET3)
- COT1 (metal cation transporter COT1)
- FSF1 (Fsf1p)
- CCH1 (calcium channel protein CCH1)
- FET5 (ferroxidase FET5)

Further genes annotated to more specific terms (200):
SPO75 YCX1 GDT1 RGT2 VMA13 VMA16 FRE1 ATX1 CYT1 PMA1 FIT2 TIM11 ECM7 MAL11 MRX19 MID1 COX8 HXT3 CSC1 ATP2 TDH3 COX12 ZRT1 FET4 RIP1
COX19 SMF1 QCR10 RIM2 MDM38 HXT6 COX9 PIC2 HXT16 VMA10 ZRG17 STV1 QCR9 VMA8 FEX1 HOL1 COX6 HXT15 GEF1 VMA3 YOR1 CTR2 SNF3 YHL008C HXT10
QCR7 ENB1 FEX2 DAP1 PMA2 ECM27 HXT1 HXT4 ENA2 YLH47 FRE4 POR2 HXT9 MMT1 YPR170W-B VPH1 HXT14 BOR1 ATP8 ZRT3 PCA1 MGM1 YCF1 COX7 ARN1
TRK1 ENA5 PUG1 MMT2 FRE2 ZRT2 CCC2 ATP18 DNM1 PHO84 SUL2 VMA4 HIP1 QCR6 CTR1 GEM1 VNX1 SIT1 MAL31 SMF2 FRE5 ENA1 PHO89 YVC1 COX4
VMA2 PET9 HXT8 COX1 VMA7 AI2 FRE3 VMA5 VMA11 COX2 HXT2 ATP3 YKE4 CCC1 SUL1 PMC1 MNR2 ALR1 HXT7 MSC2 YCR023C FIT3 COR1 CCS1 TOK1
ATP6 PHM7 COX13 QDR2 FTR1 AIM14 GEX1 MRS2 MPH3 YDL199C ATP4 SMF3 ALR2 ATM1 COX17 COX5B VMA9 GAL2 ATX2 CTR3 FRE8 ATP7 PFK2 FRE6 HXT11
GEX2 JEN1 ATP20 PMR1 HXT13 AI3 MPH2 HXT5 QCR2 MME1 SIA1 BXI1 PFK1 KHA1 NHX1 VCX1 ATP1 FIT1 STL1 MFM1 COX5A NHA1 ARN2 MRS4 AI5_ALPHA
RSN1 FTH1 QCR8 COX3 PRM6 TIS11 SOD1 YPK9 FRE7 BPT1 TRK2 OLI1 VOA1 CSG2 BSD2 PMP3 KCH1 AAC1 MRS3 VMA1 COB VMA6 AAC3 HXT17 AI4

Identifier: GO:0006811
Parent terms: is a transport
Child terms with annotated genes: monoatomic cation transport (198); monoatomic anion transport (11); monoatomic ion transmembrane transport (171)
